Organism: Homo sapiens
Source: Harmonizome dataset HMDB Metabolites of Enzymes
Set type: metabolite
Association: protein-metabolite associations by manual literature curation
Measurement: association by literature curation

Genes (34):
- MOGAT1 (monoacylglycerol O-acyltransferase 1)
- PNLIP (pancreatic lipase)
- LIPG (lipase G, endothelial type)
- PNLIPRP2 (pancreatic lipase related protein 2 (gene/pseudogene))
- PNPLA4 (patatin like domain 4, phospholipase and triacylglycerol lipase)
- APOA1 (apolipoprotein A1)
- CEL (carboxyl ester lipase)
- APOC3 (apolipoprotein C3)
- APOA4 (apolipoprotein A4)
- PNLIPRP1 (pancreatic lipase related protein 1)
- APOA5 (apolipoprotein A5)
- PNPLA3 (patatin like domain 3, 1-acylglycerol-3-phosphate O-acyltransferase)
- MOGAT3 (monoacylglycerol O-acyltransferase 3)
- DGAT2 (diacylglycerol O-acyltransferase 2)
- LIPC (lipase C, hepatic type)
- CES1 (carboxylesterase 1)
- DGAT1 (diacylglycerol O-acyltransferase 1)
- LIPA (lipase A, lysosomal acid type)
- CPT1B (carnitine palmitoyltransferase 1B)
- SLC27A1 (solute carrier family 27 member 1)
- APOE (apolipoprotein E)
- MTTP (microsomal triglyceride transfer protein)
- MOGAT2 (monoacylglycerol O-acyltransferase 2)
- LIPF (lipase F, gastric type)
- LPL (lipoprotein lipase)
- MGLL (monoglyceride lipase)
- CPT1A (carnitine palmitoyltransferase 1A)
- P4HB (prolyl 4-hydroxylase subunit beta)
- LIPE (lipase E, hormone sensitive type)
- CD36 (CD36 molecule (CD36 blood group))
- CETP (cholesteryl ester transfer protein)
- APOB (apolipoprotein B)
- CPT2 (carnitine palmitoyltransferase 2)
- PLB1 (phospholipase B1)

Gene set: TG(22:0/20:3n6/18:3(9Z,12Z,15Z))
Link: http://www.hmdb.ca/metabolites/HMDB46724
